# SrlR+GutM iModulon

Organism: Escherichia coli K-12 MG1655
Source: iModulonDB, dataset precise278
Method: independent component analysis of an RNA expression compendium
Expression variance explained: 0.02%

Member genes:
- srlA (b2702): sorbitol-specific PTS enzyme IIC2 component [Carbohydrate transport and metabolism]
- srlE (b2703): sorbitol-specific PTS enzyme IIBC1 component [Carbohydrate transport and metabolism]
- srlB (b2704): sorbitol-specific PTS enzyme IIA component [Carbohydrate transport and metabolism]
- srlD (b2705): sorbitol-6-phosphate 2-dehydrogenase [Lipid transport and metabolism]
- gutM (b2706): DNA-binding transcriptional activator GutM [Transcription]

Regulator: SrlR and GutM
Function: Sorbitol catabolism
Category: Carbon Source Utilization
Overlap with the known regulon: precision 100%, recall 71%
